# negative regulation of p38MAPK cascade

Organism: Gallus gallus
Source: Gene Ontology annotations
Aspect: biological process
Evidence codes: IBA biological aspect of ancestor; IEA electronic annotation

Any process that stops, prevents or reduces the frequency, rate or extent of p38MAPK cascade.

Genes annotated directly (1):
- DUSP1 (dual specificity phosphatase 1): involved in, IBA; IEA

Genes annotated directly: involved in, IEA (5):
- DLG1 (discs large MAGUK scaffold protein 1)
- EZR (ezrin)
- PTPN22 (protein tyrosine phosphatase non-receptor type 22)
- DUSP10 (dual specificity phosphatase 10)
- CYLD (CYLD lysine 63 deubiquitinase)

Identifier: GO:1903753
Synonyms: down regulation of p38 cascade; down regulation of p38 MAPK cascade; down regulation of p38MAPK cascade; down-regulation of p38 cascade; down-regulation of p38 MAPK cascade; down-regulation of p38MAPK cascade
Parent terms: is a negative regulation of MAPK cascade; is a regulation of p38MAPK cascade
Regulates: negatively regulates p38MAPK cascade
